Organism: Homo sapiens
Source: Enrichr library PFOCR Pathways 2023
Set type: genes read from a pathway figure of a published paper
Resource: https://pfocr.wikipathways.org/

Genes (18):
- TIRAP (TIR domain containing adaptor protein)
- LBP (lipopolysaccharide binding protein)
- TAB2 (TGF-beta activated kinase 1 (MAP3K7) binding protein 2)
- TNF (tumor necrosis factor)
- IRF3 (interferon regulatory factor 3)
- TLR3 (toll like receptor 3)
- TLR6 (toll like receptor 6)
- TLR9 (toll like receptor 9)
- TOLLIP (toll interacting protein)
- TRAF6 (TNF receptor associated factor 6)
- CD40 (CD40 molecule)
- CPO (carboxypeptidase O)
- CD14 (CD14 molecule)
- IRAK4 (interleukin 1 receptor associated kinase 4)
- TLR2 (toll like receptor 2)
- FADD (Fas associated via death domain)
- IL6 (interleukin 6)
- CTSK (cathepsin K)

Gene set: PMC6213163 F5
Study: PMC6213163
